NEURODEGENERATION, CHILDHOOD-ONSET, WITH PROGRESSIVE MICROCEPHALY
Homo sapiens, Rat Genome Database disease ontology annotations

This disease is an autosomal recessive neurodevelopmental disorder characterized by global developmental delay apparent from infancy. The phenotype is highly variable.

Identifier: DOID:9000359
Synonyms: childhood-onset neurodegeneration with progressive microcephaly; CONPM
Parent terms: is a microcephaly; is a neurodegenerative disease
Evidence codes: IAGP association of genotype and phenotype

Genes annotated directly (1):
- DTYMK (deoxythymidylate kinase): IAGP from ClinVar; IAGP from OMIM; IAGP from ClinVar PMID:25741868; 1 more
